# TIGD5 (tigger transposable element derived 5)

Organism: Homo sapiens
Source: ChEA3 tissue library, hematopoietic
Content: genes co-expressed with the factor in samples of this tissue

Co-expressed genes (300):
KRT28, MRPS18BP2, ACTL7A, OR4S1, RP11-471G13.2, RPL32P28, SACK1B, NPAP1P4, ABCA11P, POLR3B, WASF1P1, MGAT2P1, RNF152, SLC25A5P9, AC073415.2, AC009963.5, RP4-682E18.1, TP53TG3E, RP1-52D1.1, LRFN2, NUDT16L2P, DDX18P1, GABRG1, XRCC6P3, FOXJ2,
RP11-248J23.5, RP11-277E18.2, EIF2AK3, NANOGP7, CCR9, ETAA1, AC115283.1, CRYBG1, VPS4B, AC006461.2, NANOGP9, HMGN1P3, RPSAP63, ABCA10, MTND6P32, BRPF3, ACSL3, AC136616.3, RP11-368M16.3, CTD-3214H19.4, MTCYBP19, RPL21P24, HTR4, MYL6P5, RP11-193H5.2,
RPL12P32, PPIAP15, HMGN1P18, AC006026.9, CDH12P4, NPC1, TAP2, RP1-128O3.6, USP17L7, BMPR2, UNK, RP11-343C2.11, RP11-94D20.1, GPALPP1, EMX1, KAZALD1, TP53TG3, RP11-62H7.2, NAP1L3, RBBP4P4, RP13-150K15.1, MAGEB3, AC018696.4, CH17-333M13.2, RP11-793K1.1,
P2RY10, TP53TG3B, RPS24P13, RP4-641G12.3, MRPS27, MTCO1P24, RPL23AP89, HNRNPA1P69, H3P44, GAPDHP58, RP11-49C9.2, RP11-364M6.1, SAXO4, MMP23B, COG2, RP5-1106E3.1, ZSWIM4, FLII, MTND5P9, CTD-3138B18.4, MTCYBP32, OPRL1, GNG2, HNRNPA1P60, RP11-264F23.1,
RP11-927P21.8, RP11-481E4.1, DASS-161H22.6, NANOGP2, RPL30P7, FTOP1, PEX6, RP11-69M1.4, BMERB1, EGLN1, ZER1, CTD-3105H18.16, ATP6V1G2-DDX39B, RPL36AP6, KDM6A, RP11-295H24.3, ASS1P11, HNRNPA1P64, HNRNPA1P67, HCFC2, BMP8A, RBBP4P5, PELI3, RP3-507I15.1, RP11-644F5.10,
RP11-542C16.2, HNRNPA1P26, ALG1L7P, BMP8B, KLHDC1, TP53TG3C, RP3-347M6.2, TLR10, RP11-810D13.1, RPL23AP61, C9orf85, PRR13P5, PDE9A, RPS6P22, RP11-389O22.5, AC092933.3, ZNF101, ZNF283, RP13-313G19.2, RP11-183G22.1, PPIAP13, MAPK12, CASKIN2, RPL21P71, TNFRSF10D,
USP33, RNASEH1, RPS10P14, ABCC10, TRIM43, TCF15, HAVCR2, PTP4A2P1, RPA4, ATP5F1AP3, SPIN1, RBBP4P1, RDH5, METTL22, TPST2, POM121B, RP11-364L4.1, RP11-477G18.1, SUPT16HP1, KRT8P32, PALM2AKAP2, CTD-2666L21.1, ZNF402P, CFI, LDHBP2,
CLK1, RPS2P35, TAPBPL, PRSS3P3, SPRING1, FAM197Y7, RPL12P1, RP13-582O9.6, ACTG1P17, MTCO1P53, CFAP299, ARHGAP42P4, RP11-421E17.4, GATA3, DDX42, METTL16, CTC-559E9.6, TDRD1, MRPS17, DVL2, HNRNPA1P15, NME8, RP11-122G18.7, AC009302.2, ADA2,
MMACHC, CTF1, ICE1, NDUFC2, KRT8P20, CNN1, UPF3AP2, DNAI4, NPM1P42, RPL23AP74, DENR, PHKG1, RPL9P28, FAM180B, SCT, GBP7, GPAA1P2, FBLIM1, UTP23, LAMTOR3, RP3-365I19.2, RERG, DNAH11, RP11-550F7.1, CEBPZOS,
RPL3P5, RPL21P106, RP11-777J24.1, RP13-444K19.1, FAM120AOS, CNOT6, RP1-159M24.1, PA2G4P2, BET1, IFNLR1, RP11-294C11.5, VPS4A, PTGES3P1, KYAT3, RPL3P9, ST13P19, ZNF532, CRY2, TMEM225, LGI3, RP11-748H22.2, HNRNPA1P63, NPM1P12, SPRED3, OR10AA1P,
TTC5, FBXL8, AC005019.2, HSD11B1L, IBTK, VTA1, SYN3, ACSF3, STK25, RNF207, RPL9P32, PRORY, RP11-333E13.2, HNRNPA1P22, CYP4F8, RPL12P4, SIDT1, TOE1, CHCHD10, NPM1P35, RPL3P10, ZNF33B, AHDC1, EIF2S3, LRFN3,
EEF1DP7, RP11-120J4.1, NPM1P24, MLANA, UBE2A, FUT2, RP11-91A18.1, RP11-1217F2.1, TNFRSF6B, IHO1, TPO, UQCRBP1, KIAA0825, SCAMP3, PDSS2, ST3GAL1, CAPS2, TAF1B, CCDC144CP, TMEM52B, HNRNPA3P7, MZT2A, RP11-483G21.3, NPM1P33, GALK2
